Organism: Caenorhabditis elegans
Source: WormEnrichr library GO Molecular Function AutoRIF
Set type: genes linked to the term through PubMed papers that mention both

Genes (14):
acr-2, clk-1, dnj-17, dpy-11, F44E2.3, hsp-70, lim-6, lin-14, pyr-1, umps-1, unc-25, unc-30, unc-42, upp-1

Gene list: carboxy-lyase activity (GO:0016831)
